# N-acetylglucosamine-6-sulfatase activity

Organism: Homo sapiens
Source: Gene Ontology annotations
Aspect: molecular function
Evidence codes: EXP inferred from experiment; IBA biological aspect of ancestor; IDA direct assay; IEA electronic annotation; IMP mutant phenotype; TAS traceable author statement

Catalysis of the hydrolysis of the 6-sulfate group of the N-acetyl-D-glucosamine 6-sulfate units of heparan sulfate and keratan sulfate.

Genes annotated directly (3):
- GNS (glucosamine (N-acetyl)-6-sulfatase): enables, EXP PMID:1463457; IDA PMID:15595925; TAS PMID:3689315; TAS; 2 more
- SULF1 (sulfatase 1): enables, EXP PMID:12368295; IDA PMID:12686563; IDA PMID:18687675; IMP (has input heparan sulfate) PMID:19520866; 3 more
- SULF2 (sulfatase 2): enables, EXP PMID:12368295; IDA PMID:18687675; IMP (has input heparan sulfate) PMID:19520866; IMP PMID:30788513; 3 more

Identifier: GO:0008449
Synonyms: N-acetylglucosamine-6-sulphatase activity
Parent terms: is a sulfuric ester hydrolase activity
